Organism: Canis lupus familiaris
Source: Gene Ontology annotations
Aspect: molecular function
Evidence codes: IBA biological aspect of ancestor

Genes annotated directly (1):
- SC5D (sterol-C5-desaturase): enables, IBA

GO term: C-5 sterol desaturase activity
Catalysis of the reaction: 5,7,24(28)-ergostatrienol + O2 + NADPH = 5,7,22,24(28)-ergostatetraenol + 2 H2O + NADP+.
Identifier: GO:0000248
Synonyms: sterol-C5-desaturase activity
Parent terms: is a sterol desaturase activity
